# Mantle Zone B Cell (id:392)

Organism: Homo sapiens
Source: Enrichr library HuBMAP ASCT plus B augmented w RNAseq Coexpression
Set type: marker genes of a cell type
Resource: https://hubmapconsortium.github.io/ccf-asct-reporter/

Genes (98):
- BTLA (B and T lymphocyte associated)
- PRAMENP (PRAME N-terminal like, pseudogene)
- IGLV2-11 (immunoglobulin lambda variable 2-11)
- CD22 (CD22 molecule)
- PAX5 (paired box 5)
- LY86 (lymphocyte antigen 86)
- NAPSB (napsin B aspartic peptidase (pseudogene))
- CLECL1 (C-type lectin like 1)
- TLR10 (toll like receptor 10)
- IGKV3-20 (immunoglobulin kappa variable 3-20)
- IGHG1 (immunoglobulin heavy constant gamma 1 (G1m marker))
- PTPRCAP (protein tyrosine phosphatase receptor type C associated protein)
- IGHGP (immunoglobulin heavy constant gamma P (non-functional))
- TNFRSF17 (TNF receptor superfamily member 17)
- IGHV3-23 (immunoglobulin heavy variable 3-23)
- IGKV4-1 (immunoglobulin kappa variable 4-1)
- JCHAIN (joining chain of multimeric IgA and IgM)
- IGLV6-57 (immunoglobulin lambda variable 6-57)
- IGHV5-78 (immunoglobulin heavy variable 5-78 (pseudogene))
- SLAMF6 (SLAM family member 6)
- IGHM (immunoglobulin heavy constant mu)
- IGLV1-44 (immunoglobulin lambda variable 1-44)
- IGKV3-15 (immunoglobulin kappa variable 3-15)
- IRF4 (interferon regulatory factor 4)
- SP140 (SP140 nuclear body protein)
- LAX1 (lymphocyte transmembrane adaptor 1)
- TRAF3IP3 (TRAF3 interacting protein 3)
- RHOH (ras homolog family member H)
- FCRL2 (Fc receptor like 2)
- RASAL3 (RAS protein activator like 3)
- SIT1 (signaling threshold regulating transmembrane adaptor 1)
- NCF1 (neutrophil cytosolic factor 1)
- ARHGAP9 (Rho GTPase activating protein 9)
- IGHA1 (immunoglobulin heavy constant alpha 1)
- MZB1 (marginal zone B and B1 cell specific protein)
- LILRA4 (leukocyte immunoglobulin like receptor A4)
- IGLL5 (immunoglobulin lambda like polypeptide 5)
- TLR7 (toll like receptor 7)
- TNFRSF13C (TNF receptor superfamily member 13C)
- PNOC (prepronociceptin)
- FCER2 (Fc epsilon receptor II)
- IGLV2-14 (immunoglobulin lambda variable 2-14)
- CD79B (CD79b molecule)
- FCRL3 (Fc receptor like 3)
- IGLC3 (immunoglobulin lambda constant 3 (Kern-Oz+ marker))
- BLK (BLK proto-oncogene, Src family tyrosine kinase)
- TNFRSF13B (TNF receptor superfamily member 13B)
- FCRL1 (Fc receptor like 1)
- RCSD1 (RCSD domain containing 1)
- POU2AF1 (POU class 2 homeobox associating factor 1)
- NCF1C (neutrophil cytosolic factor 1C (pseudogene))
- IGLC1 (immunoglobulin lambda constant 1)
- IGKC (immunoglobulin kappa constant)
- CD79A (CD79a molecule)
- IGLV1-47 (immunoglobulin lambda variable 1-47)
- IGLV2-23 (immunoglobulin lambda variable 2-23)
- MAP4K1 (mitogen-activated protein kinase kinase kinase kinase 1)
- TCL1A (TCL1 family AKT coactivator A)
- SNX20 (sorting nexin 20)
- HVCN1 (hydrogen voltage gated channel 1)
- IGHV3-33 (immunoglobulin heavy variable 3-33)
- CD180 (CD180 molecule)
- CYTIP (cytohesin 1 interacting protein)
- IGHG2 (immunoglobulin heavy constant gamma 2 (G2m marker))
- IGLC2 (immunoglobulin lambda constant 2)
- IGHV1-69-2 (immunoglobulin heavy variable 1-69-2)
- ZBP1 (Z-DNA binding protein 1)
- IKZF3 (IKAROS family zinc finger 3)
- ACAP1 (ArfGAP with coiled-coil, ankyrin repeat and PH domains 1)
- CD48 (CD48 molecule)
- SASH3 (SAM and SH3 domain containing 3)
- P2RY8 (P2Y receptor family member 8)
- TESPA1 (thymocyte expressed, positive selection associated 1)
- LY9 (lymphocyte antigen 9)
- MS4A1 (membrane spanning 4-domains A1)
- STAP1 (signal transducing adaptor family member 1)
- IL21R (interleukin 21 receptor)
- CD19 (CD19 molecule)
- CD37 (CD37 molecule)
- SLAMF1 (signaling lymphocytic activation molecule family member 1)
- SPIB (Spi-B transcription factor)
- IL2RG (interleukin 2 receptor subunit gamma)
- CD53 (CD53 molecule)
- CPNE5 (copine 5)
- FCRL5 (Fc receptor like 5)
- IGHD (immunoglobulin heavy constant delta)
- IGHG3 (immunoglobulin heavy constant gamma 3 (G3m marker))
- CLEC17A (C-type lectin domain containing 17A)
- LILRB1 (leukocyte immunoglobulin like receptor B1)
- FGD2 (FYVE, RhoGEF and PH domain containing 2)
- NCF1B (neutrophil cytosolic factor 1B (pseudogene))
- FCRLA (Fc receptor like A)
- IGKV1-27 (immunoglobulin kappa variable 1-27)
- IGHA2 (immunoglobulin heavy constant alpha 2 (A2m marker))
- P2RY10 (P2Y receptor family member 10)
- IGLV3-1 (immunoglobulin lambda variable 3-1)
- TBX21 (T-box transcription factor 21)
- IGKV3-11 (immunoglobulin kappa variable 3-11)
